Organism: Homo sapiens
Source: Human Phenotype Ontology gene annotations

Genes with this phenotype in their diseases (1):
- DNAJC19 (DnaJ heat shock protein family (Hsp40) member C19): 3-methylglutaconic aciduria type 5 (OMIM:610198, 12/18); Dilated cardiomyopathy with ataxia (ORPHA:66634, frequent)

Phenotype: Normochromic microcytic anemia
A type of anemia characterized by an normal concentration of hemoglobin in the erythrocytes and lower than normal size of the erythrocytes.
Identifier: HP:0004856
Synonyms: Normochromic microcytic anaemia
Parent terms: is a Microcytic anemia
